GO term: outer dynein arm assembly
Species: Macaca mulatta
Database: Gene Ontology annotations
Description: The aggregation, arrangement and bonding together of a set of components to form an axonemal dynein outer arm, an outer arm structure present on the outer doublet microtubules of ciliary and flagellar axonemes.
Identifier: GO:0036158
Synonyms: ODA assembly
Parent terms: is a axonemal dynein complex assembly
Aspect: biological process
Evidence codes: IBA biological aspect of ancestor; IEA electronic annotation

Genes annotated directly: involved in, IEA (4):
- ODAD4 (outer dynein arm docking complex subunit 4)
- DNAAF19 (dynein axonemal assembly factor 19)
- DNAAF6 (dynein axonemal assembly factor 6)
- DNAAF1 (dynein axonemal assembly factor 1)

Genes annotated directly: involved in, IBA (6):
DNAH8 DNAH5 LRRC61 DNAI2 CCDC63 DNAI1

Genes annotated directly: involved in, IBA; IEA (6):
- ZMYND10 (zinc finger MYND-type containing 10)
- DNAAF5 (dynein axonemal assembly factor 5)
- DNAAF4 (dynein axonemal assembly factor 4)
- ODAD3 (outer dynein arm docking complex subunit 3)
- DNAAF11 (dynein axonemal assembly factor 11)
- DNAL1 (dynein axonemal light chain 1)
